Organism: Homo sapiens
Source: miEAA, NPInter mature

microRNAs (32):
hsa-miR-1298-5p hsa-miR-140-3p hsa-miR-151a-3p hsa-miR-186-3p hsa-miR-205-5p hsa-miR-214-5p hsa-miR-216a-3p hsa-miR-25-3p hsa-miR-27b-3p hsa-miR-302a-3p hsa-miR-302b-3p hsa-miR-302d-3p hsa-miR-330-3p hsa-miR-338-3p hsa-miR-34c-5p hsa-miR-361-3p hsa-miR-362-5p hsa-miR-3681-3p hsa-miR-372-3p hsa-miR-373-3p hsa-miR-375-3p hsa-miR-377-3p hsa-miR-384 hsa-miR-486-3p hsa-miR-495-3p
hsa-miR-500b-5p hsa-miR-501-3p hsa-miR-502-5p hsa-miR-532-3p hsa-miR-6835-3p hsa-miR-7-2-3p hsa-miR-92a-1-5p

microRNA set: NONHSAG044129
